Organism: Caenorhabditis elegans
Source: Gene Ontology annotations
Aspect: molecular function
Evidence codes: IEA electronic annotation

Genes annotated directly (1):
- Y9C9A.16: enables, IEA

GO term: glutathione-dependent sulfide quinone oxidoreductase activity
Catalysis of the reaction: a quinone + glutathione + H+ + hydrogen sulfide = a quinol + S-sulfanylglutathione.
Identifier: GO:0106436
Parent terms: is a oxidoreductase activity, acting on a sulfur group of donors, quinone or similar compound as acceptor
